Organism: Mus musculus (genes given as human orthologs)
Source: Harmonizome dataset Allen Brain Atlas Adult Mouse Brain Tissue Gene Expression Profiles
Set type: tissue
Association: gene-tissue associations by differential expression of gene across tissues
Measurement: gene expression by in situ hybridization

High expression (818):
CSF2RA, CIP2A, PMS2, CSRP3, CFAP184, KCTD19, TMEM64, CEP128, C12orf56, SPIC, CD93, BCLAF3, C4orf36, OPTC, GNAT1, SLC47A1, HAS3, ADAM30, RPE65, ZIC3, FABP4, C6orf118, BMP2, ZNF473, WDR44,
LIPK, CYB5R2, COL1A1, BMP5, SPECC1, ZBTB44, POLRMT, DKK1, ATP2B3, MMP10, LTBP4, MAD2L1BP, PRKAG3, RNASE10, SHBG, MRC2, ZNF566, CASP4, NCF4, POLR2H, EIF2B1, GAREM2, EFNA2, MMP21, ZNF397,
PLAT, SLC34A2, GPR15, MAD2L1, SLC6A12, LRRC25, MYL2, KIF22, H2BC18, TBPL2, ZFP28, MAP3K6, USP18, TXNDC2, C1orf185, CKMT2, PIGN, CARD11, MROH9, GATA4, FXN, KNL1, NPHS2, IQCF5, CSE1L,
ADAM20, SLC6A20, P3H2, FAM151B, SH3BP2, GULP1, GOLT1A, RNF111, SLC16A9, SUN5, ADGRE5, ATP13A5, MOCS3, FBXW10, CD14, SLC26A11, NID1, NR6A1, CAD, CCDC121, IER5L, IL2RA, PLD4, C1orf50, MAP7D3,
MCMDC2, RHCG, HTRA3, TM9SF2, WNT5A, AASDH, PIK3C2G, MYO1F, C19orf38, SPAST, ZNF627, SLC16A7, LRRIQ3, C16orf95, LAMC1, OR13D1, GALE, RNF207, PRR16, CATSPERG, THEM5, LY6G6D, FOXD1, ARSI, PSME2,
HUS1, MYSM1, SLC30A8, PDXP, TCHHL1, NOS3, SMC2, GSAP, C7, ADAD1, OR1M1, MIEF2, IFNA4, SERPINH1, CLPB, CENPU, RMP64, FCGRT, CECR2, CTRB2, COL4A6, ZNF638, BRPF3, FAM221A, GARIN1B,
ANKRD53, CCDC51, RAB33A, EFCAB9, C1QTNF2, OR4K2, ADGRD1, TXLNG, METTL6, RAD21, SCX, POU4F2, ZC3HAV1, FAM89A, STK35, TSTD1, TNFSF4, CSF3R, ZDHHC16, UBE2L6, CFAP119, CA1, RHOH, EPG5, BTNL9,
PARP10, SLC38A11, PALLD, ZNRF2, KLHL42, NEK2, CFAP74, YTHDF3, LRRC19, CAVIN1, ST8SIA6, MXRA8, SLC25A43, ADAMTSL1, KITLG, CCDC125, XCR1, NAGPA, TAAR9, COMMD7, AIRIM, RBM39, LAPTM4A, CLPSL2, ITIH2,
TRAM1, AP1S2, ABRAXAS1, PRSS58, TMEM260, RPS27L, CPED1, TRIM65, PTPRN2, UBAC1, VSIG1, MCAT, ARMC12, LIMS1, EGFL6, MMP27, CD37, CCDC158, TMEM240, FN1, SP110, TSPAN8, LRMDA, NUDT2, CAPN13,
ZNF48, HPSE, GPR65, MAGEE2, TTC5, HECA, ARPC5L, EDNRA, ADGRG6, TSSK2, PTPRC, C3AR1, SLC12A3, KRT71, ITPRID1, FABP12, SLC6A13, CD48, SOWAHD, SETD4, GLI3, C1orf146, NEMP2, PSMG3, LYRM1,
CORO6, PDCL, HAAO, VAMP7, PEDS1, CPB2, TMEM69, POU4F3, VSIG4, MAT1A, RPP25, GLDN, CHRNE, ACSBG1, DHTKD1, PNPLA3, KRT15, WDFY2, TOMM40L, PTH, UPP1, ASTL, SFTPD, GNA12, CAPS2,
SP6, CENPI, RP2, SLC19A1, HK3, MRRF, MRPL46, KRT39, SLMAP, WBP2NL, KIF4A, CATSPERB, APOH, ANXA1, PARP14, MLPH, TMEM45B, GASK1B, MON1A, UVSSA, THAP7, PUS10, ACAP1, PTPN21, HEPACAM,
SACK1C, CCDC14, RELA, ALDH7A1, C15orf61, ESAM, TBX4, MYADML2, PNMA3, NAT8, SGF29, TAS2R31, COL5A1, HEATR5A, TLL1, CST5, TRIM6-TRIM34, ABCA1, KLHDC7A, RO60, RIPOR3, TSGA10IP, CST6, SLC2A4, IGFBP2,
PRX, GGT7, EYA2, RAB21, IL24, TNFRSF1A, RNASE12, IL18R1, TACC3, FAM3B, NINL, COX17, PLCB2, BRCC3, PIPOX, NXNL2, S100A6, CTSF, COXFA4L3, PTPRM, BST1, FTH1, EN2, FMN1, P2RX1,
OTUD6A, DCAF6, ZSWIM4, GPR141, ARL9, GPR137C, MYF6, ING5, ATP1A2, EGFL7, TUFT1, IRX4, NRL, CFH, XRCC4, DECR1, SPINT1, ZNF778, EPB41L4B, CPA4, SLC39A8, PFKFB1, EYA1, NID2, JHY,
NQO2, CHP2, ZNF471, PRF1, SEMA7A, PCDHGB3, CES4A, DMRTB1, RRP1B, PTPRB, RARG, CNNM3, PHACTR3, ALPI, ITGB7, LHPP, AMZ1, CLDN17, NIM1K, MLLT10, EPYC, PIWIL4, AMN, HOXD4, CLDN5,
CES3, LINS1, TMCO5A, METRN, ZNF426, RPP40, ACKR4, AEBP1, DRC5, DHX35, SEMA3F, NUP37, GRAP, PLAG1, SMCO2, THRAP3, COL13A1, GPX5, SUPT5H, PRM3, GREB1, PLXDC1, ZNF526, ASRGL1, CHST6,
TCF19, PARP12, MCOLN2, DENND1C, RAD9A, ERRFI1, FREY1, VGLL1, EDEM3, FHIP1A, SLC38A2, PGPEP1, ARHGAP5, EFEMP1, FBXL5, LRIG3, C11orf86, CNOT6, NMI, UBE4A, PGM5, MFNG, B3GNT5, POLR3GL, METTL5,
FILIP1L, TLE3, TEP1, BHLHE23, PHF8, OR51E1, LAMP2, RNF144A, STOML3, FGFBP3, MICALL1, CTSE, RRAGA, MAGT1, JMY, CA13, ARHGAP28, NRXN1, NEUROG2, DRC11, PHF10, DSG1, MRPL16, PP2D1, ANKRD22,
ZNF174, RLIG1, APPL2, SMPDL3B, PABPC1L, EFCAB7, SPTA1, PLEKHH2, SLC1A3, TIMP4, MYO6, TUBD1, ASTN2, PES1, ARG2, ODF2, GOLT1B, ARHGEF39, ALDH1A2, SPEM2, ITM2A, ATP1B2, CEP76, PHAF1, EPHB1,
ATP2C2, CASQ2, CNTN6, SLC16A11, LAMC2, ITGB3BP, TGFB1I1, MYO1H, MICB, GSTCD, RPS6KA1, MMUT, LRRC39, BNC2, HEATR5B, MPPED2, GRID2, TAGLN2, CXCR5, RAI2, BTN2A2, SPATA22, HSPBAP1, LGI4, FGF7,
MBD3L1, COLEC12, TMEM212, ADAMTSL5, CLBA1, SLC43A1, SLC25A20, USH1C, NT5C1B, ARHGAP31, LOC100507656, SUN3, CA9, PRDM11, WNT5B, RDH11, ZFP36, RASAL3, DUSP10, LHX1, GDF10, MAMDC2, C12orf42, NCAPH, TNFSF15,
GNG13, MIPOL1, PDE5A, LDLRAP1, ZC3H7B, GK5, POLD1, KCNMB2, OR51A7, GSTM5, NRARP, FOXH1, GRN, KCNC1, SLC4A4, FAM107B, SLC16A1, SCYL3, CNR1, ATN1, OOSP2, CABP5, KHNYN, MBOAT1, DGKK,
LARP7, HOXC9, DCX, PTPRR, NEUROD1, DTYMK, ACTA2, SLC6A1, MYBPC3, DIPK2A, PSMD6, CD80, FAAP24, DUS2, ZNF12, ZSWIM3, PTPDC1, SLCO5A1, SOCS4, PRDM14, KIRREL3, JRKL, HYAL4, OXLD1, ITPRIPL2,
IFRD2, NRN1L, NTN1, CCN2, CFAP95, KIF27, IP6K3, EIF4A2, PCSK6, PIP4P2, TEX13A, BMP4, STX18, RCN3, OASL, TLR2, GDPD1, MGP, COL18A1, VTN, TRMT44, TERF2IP, PCP2, CERCAM, E2F1,
STAP2, CBLN2, MBD5, LGSN, ACAD10, CDC42EP4, TMPRSS11F, SLC66A1, TBC1D22B, OR2T1, ZIC2, ZNF219, PMM2, UNC5C, CEL, SYCP1, CDNF, PGLYRP1, SLCO2A1, ZNF711, SASH3, OR8I2, SYNGR4, TAL2, IGFBP6,
LEMD2, NME8, PLEKHO2, SLC16A3, ITGA9, LYG1, MIS18BP1, ACKR5, METTL16, PIEZO1, CCDC120, MAX, ZNF667, ACE2, ST3GAL2, CYTH3, GLB1, SEPTIN12, SLC9A3, CHERP, SLC46A3, RPF1, CHD7, SLC7A2, BGN,
NLRC3, ELL3, STRN3, TMEM205, TRPV2, PTGDS, CBR3, FAM91A1, RNF19B, EDNRB, CNN1, STK17B, SPINT4, STX19, TMEM140, TSPAN9, SPATA2, ZNF169, ZDHHC19, PTPN20, CITED1, BMAL1, BMP8A, TYW1, NCEH1,
SMO, MKNK2, DISP1, ORAI3, ACOT2, SLC25A30, LRIG1, VEZF1, STPG4, COMMD1, BNIP5, RSAD2, USF3, NUFIP1, VIT, RAB17, FZD1, SLC22A4, TNFSF12, BANF1, SVOPL, PFN4, AMPD1, PBK, AMOTL2,
CCNI, ANG, APOE, RECQL, PRAG1, UBE2C, PRMT2IP, APOA2, ZBTB46, PRSS46P, ARHGAP29, ZBTB39, ZNF322, RSL1D1, PTPRE, SLC67A2, DUOXA2, UNK, HCN1, ZFYVE21, C1RL, SYNDIG1, B3GALNT2, PIM1, SAXO6,
ZNF317, GIT2, TAS2R39, KRT27, OTUD6B, TMEM17, MMP20, VLDLR, HBEGF, DPY19L4, CUTC, CD300A, CSHL1, PLA2G4D, PRSS57, LXN, TJP2, SSC5D, MAGEB5, PABPC5, OR5AR1, CENPE, ATP2A3, BLOC1S4, THNSL1,
SNRK, DTL, SLC20A2, SHROOM4, CNGB3, ZNF296, GALNT13, SNED1, ARK2N, LDOC1, MATN4, CYB561A3, MAN2A2, REG1B, TBX22, ATPSCKMT, CXCR2, OR1L6, NUMB, MYOC, SLC27A1, FAR2, VPS13B, SYBU, CHN2,
POU2F1, TRIM60, MNAT1, SLC13A4, SLC45A4, BCO1, HNRNPM, TRMT13, UCP1, C3orf62, LCAT, RASA3, CDK2AP2, PAQR6, TREH, PIGG, INVS, ACTL9

Low expression (690):
ARPC5, TLR1, GPR61, PTRH2, XIRP2, C10orf62, SFT2D2, GPR6, OR4C45, LRRC14, DLGAP5, ZNF488, GSTM1, CETN3, TEX46, IFIT1, BMP1, NOS2, ASB14, YBX1, GPRIN2, FAM53A, MYCL, CASS4, MACO1,
PALB2, TARM1, FANK1, WDR46, EBPL, XRN1, CLEC4D, MOSPD1, MCTS1, DLGAP3, CETN2, BPIFB1, MRGPRX2, OR51I1, LHFPL1, GSX2, DNAJC21, ALKBH8, TSSK4, PYROXD2, ZBTB21, LAT2, TMEM39B, C22orf23, RIOK1,
BBS7, GALNT7, HMGXB3, RIOX2, MRPS23, HOXA2, GHRL, SPCS2, DNAH9, PATZ1, TMC4, PRSS50, FANCD2OS, UTS2R, PSAPL1, PRAP1, FOXD4, CPSF4, PIRT, ZHX1, SDK2, EFCAB11, FOXF1, AKR1B10, HARS2,
ANKS3, GAS2L1, GPR75, TM7SF2, SLC5A8, LMO7, TSC2, THADA, TEX36, NHS, REG1A, FABP3, LGALS12, ADAMTS6, KRT84, CNTN1, TYRP1, LSM3, CD5L, TPP2, MAPK1IP1L, HM13, KPRP, CLCA2, ODAD3,
CRPPA, TBX6, DND1, XCL1, BRME1, GABPA, OSGIN1, ABCB4, SLC35D2, CTSS, MTBP, ANAPC13, MTNAP1, CDA, MAGOHB, TGFBR1, ALG6, GIMAP8, NAGK, KLHL15, EFHC1, ICAM1, YES1, IGSF1, HAUS1,
MANSC4, CEP89, VWA5A, RNF223, ERAP1, FGF3, SPAG6, CASC3, AXIN2, MSH2, CPT1A, SRBD1, BCL2L12, GNG10, MAGEB1, PPCDC, GEN1, LILRB3, PON3, PDIA2, MVK, TLCD2, ACVR1, IL6R, MNX1,
CPLANE2, HAPSTR1, GSPT2, ITGAM, SNTG2, CACNA2D4, PODNL1, DACH2, TPH2, TNFRSF8, PGLYRP3, IZUMO1R, DNAL1, EOMES, ATG16L2, CD300LG, HSD17B10, GTF3C5, STAT2, MORC2, ATP9B, PCGF6, FGF4, TMEM247, CDC73,
POC1A, EIF4EBP3, SMIM23, COMMD10, OBSCN, BRS3, NMB, KNG1, CYB561D1, GFRAL, BCL3, TRMT11, CACNG4, EAF2, USP53, CA12, GTF3A, OCRL, ALDH1A3, TONSL, CLDN7, TNN, SRD5A3, DDX3Y, NIPSNAP3A,
PPP1R3A, ZC2HC1A, ZC2HC1B, UFSP1, ABHD17C, ATOH8, SHISA2, MYO5B, ZFP3, WDR72, TTLL9, MYCBPAP, FADS3, ENTREP1, SLC25A31, INSL6, METTL23, FANCI, LSS, SPG11, TFR2, TGM5, DRAM1, ELOVL7, COQ7,
APCS, SPN, TIPIN, CWC15, MAP9, GRHL1, PLIN1, SNAPC2, OOEP, CCR5, LPAR3, OR13C8, SPATA13, SHOC1, DPH7, TEAD4, SPATA31G1, EFL1, DCT, ME2, FHAD1, ASB7, IL2RG, DCAF10, RIDA,
TLX2, BCKDK, UFL1, BRCA2, LIPT1, PIGF, AUNIP, AR, CEP70, DYDC1, SLC30A5, MRPS33, MFSD2B, HOXD8, ARPC1A, ZDHHC22, TMED3, EGF, SAT2, ANKRD61, ULBP1, SPACA9, TXNRD2, PTGS1, POC1B,
KLK7, GIMAP4, IRGC, SLC10A1, CHMP1B, MUSK, COQ8B, AKAP13, LYPD4, BACE2, FAM217B, HOXB3, ZNF879, MAMSTR, EMD, ZNF202, PLAUR, RNF186, CNOT1, EMC6, CHIC2, F13A1, OR4M1, PARD3, SPACA4,
KRT82, CCDC89, EEF1E1, MIS12, LRRC8D, CYTH2, MOB3A, RDH12, C19orf67, ACMSD, CREBZF, OTOR, TMEM273, ADAMTS10, MTX2, EPPIN, CDCA2, MMRN1, MRM2, PARN, ACBD7, ATG9B, VPS4A, FAM124A, COG3,
NANOG, PLAC8, CLDN2, HEBP2, NUP210, SYNE4, TAAR6, MCM7, INIP, SLC68A1, PKP4, CDC42BPG, BBS10, MB, PDE4B, PRPF40B, UNG, MCM4, TEX44, ENY2, TEFM, SYNJ2BP, SLC22A3, OPN1LW, AKNAD1,
PKN2, TRIP13, CSTA, FMNL3, HAUS4, PHOX2A, PRPSAP1, SLC26A8, TAF1, PUM1, ZSCAN12, EQTN, CLEC4G, CCDC117, TMPO, TERF1, OTULINL, ANKRD46, C1orf115, NDUFAF1, SH3KBP1, TRAPPC2L, C20orf173, VPS37A, CXCL16,
SZRD1, TBX20, FBF1, FOXA2, BIRC5, VIPR2, WDR47, GAST, AANAT, GOLGA7, GPR62, C4orf33, BRF2, ATRAID, GPR4, NANS, CCDC185, HCRT, BRAT1, RB1CC1, HEY1, EPHA3, TCFL5, ARHGAP25, PTS,
TP53, HNRNPUL2, TRAPPC3L, PIERCE1, ACAP2, TTC24, CORO2A, IL18RAP, EIF2S1, SMIM5, ARMC6, THOP1, ZDHHC21, TMEM175, UPF3B, CRH, METTL1, SMIM20, TOP3A, ELF4, PYCR2, FRAS1, PPM1N, DHX30, BTAF1,
COL6A6, SLC15A4, AHSG, STRC, C6orf141, ACSL4, CCDC134, CKAP2L, IRF8, ZNF593, RPS12, SSPOP, SNX8, HTATIP2, OPRM1, NADSYN1, LRRC66, TRIM31, FAH, ZNF395, AVP, CENPN, SYT8, YTHDC1, PRG3,
SOCS3, PIK3C2A, SLC35F2, PLAAT1, ZNF579, WWP2, POLDIP3, LY6G6C, MTARC2, SLC13A1, KDM4D, BUB1B, CXorf65, ZBTB14, TLE1, IP6K2, STK11IP, TMEM40, UTP18, MRPL37, TTC12, FBXL6, FADS1, RPS10, PTBP2,
PPP1R2, ALOX5, IFT27, PAICS, TMEM121, CCNJ, IFT22, STX11, ADAM19, SUCNR1, LTC4S, EPS8L1, MS4A6A, WDR27, SH3RF3, C1orf53, FCF1, HYAL1, TUBGCP6, ASCC2, MTIF2, ARMC8, WT1, PDE8A, CCDC54,
DEPDC7, NAALAD2, HOXA3, WDFY4, TMEM72, PID1, LRRC43, ADCY10, FBXO42, HS3ST2, N4BP1, LAMP3, FAM229B, ADAMTS18, NSDHL, DENND3, TTC38, POU2AF3, SLC35F5, RAD51B, MRPS7, P2RX2, PPIL1, PIGZ, SPATA24,
STXBP2, LSG1, MIER2, GLTPD2, CR2, CXCR4, CAMSAP1, SPRTN, BBOX1, ARTN, NEURL2, MAOB, SELENOO, SEC24D, SWSAP1, PTGS2, ARF6, MARF1, MYRIP, ZP3, NXPE4, F5, SYF2, SLC9A2, CPA5,
ELF2, NAF1, USE1, PAPLN, HDAC6, MYOM3, SMYD3, HNF4A, SNX9, PRKAB1, NEURL1B, ACRV1, TLL2, PLA2G6, ANKFN1, RD3, NIN, RFC3, NUMBL, SLC1A4, TENT5A, CASTOR1, ROS1, GET4, RPUSD4,
HSD17B14, TMEM209, ZMYM3, HACD4, SSR4, NIPAL3, LSM1, GPR19, MEMO1, LY75, ZNF25, PDYN, COL2A1, FDPS, GATA5, CYP51A1, RXFP2, CHEK1, PRDM4, ONECUT2, TUBGCP3, XPR1, SLPI, GPAT3, OR1S1,
AIMP1, TMEM45A, PHLPP2, TBXT, EME1, MAN2B2, SMG5, SH3BGRL3, MRGPRG, BCR, ZNF846, TVP23B, GKN1, RNASEL, CYP1A1, MTHFR, SPDEF, RHBDD1, ARL6, PGBDF, SART1, F7, CEBPA, TAF12, MORN1,
EMCN, AZIN1, VPS35, KIF11, NECTIN3, SRPX, STK26, IARS2, TMEM150A, TADA2B, SYT4, PAG1, RBBP6, TXN2, AVIL, DNAJC24, APH1A, AMER1, PRRX1, SCAP, GABRB3, POU5F2, MAPK15, GEMIN5, UBL5,
MZF1, NENF, PEAK1, TSPAN32, PNLIPRP1, WFIKKN1, TXNIP, MRPL38, PELI1, GADD45B, PIWIL2, RAD52, RPL35, UTRN, DCLRE1C, KRTCAP2, TECPR2, GLT6D1, GLP1R, CCL1, DNASE1L2, RCOR2, ZNF180, ADRA2A, ADSS2,
C10orf90, SCN4A, ACRBP, CCDC57, DENND4A, LIN9, ADGRG4, MGMT, ART3, RNF121, CCDC32, PAFAH2, TNS4, KLHL21, NAA25

Gene set: superficial stratum of m2ADL
